Organism: Homo sapiens
Source: Harmonizome dataset TargetScan Predicted Conserved microRNA Targets
Set type: microRNA
Association: target gene-microRNA associations predicted using conserved miRNA seed sequences
Measurement: association by computational motif search

Genes (23):
TENM4, DNAJC3, NOG, HTT, NOTCH3, HOXB8, HABP4, H2AZ2, FOXG1, GPR85, PITPNM3, FAM219A, CACNG7, CNBP, TCF12, RAI1, TAOK3, NKX2-3, KMT2D, NFE2L1, CACNA1C, CLYBL, CELF2

Gene list: hsa-miR-602
microRNA 602. microRNAs (miRNAs) are short (20-24 nt) non-coding RNAs that are involved in post-transcriptional regulation of gene expression in multicellular organisms by affecting both the stability and translation of mRNAs. miRNAs are transcribed by RNA polymerase II as part of capped and polyadenylated primary transcripts (pri-miRNAs) that can be either protein-coding or non-coding. The primary transcript is cleaved by the Drosha ribonuclease III enzyme to produce an approximately 70-nt stem-loop precursor miRNA (pre-miRNA), which is further cleaved by the cytoplasmic Dicer ribonuclease to generate the mature miRNA and antisense miRNA star (miRNA*) products. The mature miRNA is incorporated into a RNA-induced silencing complex (RISC), which recognizes target mRNAs through imperfect base pairing with the miRNA and most commonly results in translational inhibition or destabilization of the target mRNA. The RefSeq represents the predicted microRNA stem-loop. [provided by RefSeq, Sep 2009] (NCBI Entrez Gene Database, 693187)
Link: http://www.targetscan.org/cgi-bin/targetscan/vert_70/targetscan.cgi?mirg=hsa-miR-602
